post-anal tail morphogenesis
Gallus gallus, Gene Ontology annotations

The process in which a post-anal tail is generated and organized. A post-anal tail is a muscular region of the body that extends posterior to the anus. The post-anal tail may aid locomotion and balance.

Identifier: GO:0036342
Parent terms: is a anatomical structure morphogenesis
Aspect: biological process
Evidence codes: IEA electronic annotation

Genes annotated directly (2):
- NPR2 (natriuretic peptide receptor 2): involved in, IEA
- PRICKLE1 (prickle planar cell polarity protein 1): involved in, IEA
